# D-ribitol-5-phosphate cytidylyltransferase activity

Organism: Rattus norvegicus
Source: Gene Ontology annotations
Aspect: molecular function
Evidence codes: IBA biological aspect of ancestor; IEA electronic annotation; ISO sequence orthology; ISS sequence or structural similarity

Catalysis of the reaction: D-ribitol 5-phosphate + CTP = CDP-ribitol + diphosphate.

Genes annotated directly (1):
- Crppa (CDP-L-ribitol pyrophosphorylase A): enables, IEA; ISS; IBA; ISO

Identifier: GO:0047349
Synonyms: CTP:D-ribitol-5-phosphate cytidylyltransferase activity
Parent terms: is a cytidylyltransferase activity
